Organism: Mus musculus
Source: MSigDB 2026.2.Mm, Mammalian Phenotype Ontology

Members (220):
Efnb1, Kcnn2, Maz, Pfdn1, Ank2, Hsf1, Srrm4, Pycr2, Ephb1, Eif2b4, Ephb2, Draxin, Marcks, Tubb2b, Map3k12, Kif3b, Dcc, Canx, Atcay, Gnptab, Traf6, Msx1, Csf1r, Fgf2, Gatad2b,
Fbxo45, Wasf1, Plxna4, Hirip3, Plp1, Mapk8ip3, Casp9, Pex2, Bola2, Abi2, Bhlhe22, Islr2, Map1b, Zdhhc13, Cacnb3, Eml1, Pax2, Rpgrip1l, Taok2, Foxg1, Slx1b, Tbr1, Polb, Dhx35, Fscn1,
Nipbl, Zfp423, Emx1, Cables1, Dnmt3a, Fezf2, Lrp2, Nfia, Marchf7, Trim67, Psap, Dclk1, Plaa, Magee2, Vax1, Sptssb, Suz12, Emx2, Tert, Rbfox3, Cfap54, Filip1, Carm1, Arx, Arsa,
Tsku, Foxc1, Dmrta2, Klf7, Fzd3, Arhgap5, Iqsec2, Spock3, Mbp, B9d2, Fgfr2, Shank3, Sema3b, Kif1b, Kcnq2, Slc12a6, Aspa, Nos2, Mlc1, Cd81, Prnp, Ntn1, Usp14, Pla2g6, Atr,
Itpr3, Gfap, Klc1, Nr2f1, Psph, Robo3, Eif4h, Vangl2, Mast1, Elp2, Mycbp2, Sox3, Ppp4c, Tubg1, Nr2e1, Fyn, Arfgef1, Zdhhc17, Nrp1, Arhgap35, Prdm8, Akt3, Hspa5, Svbp, Lhx5,
Tor1a, Sox2, Srgap3, Lynx1, Npas3, Zdhhc9, Marcksl1, Ulk4, App, Nfib, Cul3, Ptpn9, H13, Sema3f, Spn, Npc1, Dhcr7, Ctnnb1, Atoh7, Kifbp, Wnt1, Galc, Nmnat2, Ireb2, Hesx1,
Rab18, Mvp, Dscam, Ndst1, Ebf1, Trim9, Aff3, Man2c1, Doc2a, Bmi1, Efnb2, En1, Tmem67, Dbn1, Cers2, Ppt2, Qki, Gap43, Arid1b, Kptn, Bicd2, Ube3b, Mid1, Gli3, Hfe,
Ap4e1, Clcn2, Robo2, Msi1, Chd7, Cntnap2, Cdk5r1, Myt1l, Zg16, Tcf4, Ttl, Robo1, Pdzd8, Pah, Pax6, 2310061I04Rik, Thoc2, Eif2b5, Trappc9, Ap3b1, Pura, Ppm1l, Zic2, Napa, Cav1,
Nrp2, Clip2, Slc17a5, 4933434E20Rik, Enah, Epha4, Gdpd3, Qprt, Kdm4b, Tubb3, Morc2a, Shtn1, Htt, Gjc2, Slc1a4, Celsr3, Slc33a1, Itsn1, Atrn, Nfix

Set: MP_ABNORMAL_BRAIN_WHITE_MATTER_MORPHOLOGY
any structural anomaly of the regions of the brain that are largely or entirely composed of myelinated nerve cell axons and contain few or no neural cell bodies or dendrites
Exact source: MP:0008026
